Organism: Saccharomyces cerevisiae S288C
Source: Saccharomyces Genome Database phenotype annotations

Genes whose perturbation gives this phenotype (1):
- PFF1 (Pff1p): null, classical genetics PMID:22194885

Phenotype: resistance to chemicals: decreased ((E,E)-1-bromo-2,5-bis-(4-hydroxystyryl)benzene)
Parent terms: is a resistance to chemicals: decreased
